# FOXP1

Organism: Homo sapiens
Source: Harmonizome dataset Pathway Commons Protein-Protein Interactions
Set type: interacting protein
Association: protein-protein associations from low-throughput or high-throughput protein-protein interaction data
Measurement: association by data aggregation

forkhead box P1. This gene belongs to subfamily P of the forkhead box (FOX) transcription factor family. Forkhead box transcription factors play important roles in the regulation of tissue- and cell type-specific gene transcription during both development and adulthood. Forkhead box P1 protein contains both DNA-binding- and protein-protein binding-domains. This gene may act as a tumor suppressor as it is lost in several tumor types and maps to a chromosomal region (3p14.1) reported to contain a tumor suppressor gene(s). Alternative splicing results in multiple transcript variants encoding different isoforms. [provided by RefSeq, Jul 2008] (NCBI Entrez Gene Database, 27086)

Genes (94):
ACTC1, ACTG1, ADIPOR1, ADNP, AFAP1, AKAP8, ANXA2, ATP5MF, CALM1, CAMK2D, CAVIN1, CAVIN3, CBFB, CDYL, CHCHD3, CKAP4, CTBP1, CTNND1, CTPS1, CYC1, DDX17, DNAJB11, DNAJB12, ECSIT, EEF1G,
ELAVL1, EP400, ERBIN, ERC1, ETV3, FHL2, FLNA, FN1, FOSL1, FOXP2, FOXP4, GANAB, GATAD2B, HSPA1B, HSPB1, IGF2BP3, IL3RA, LGALS1, LMNA, LRRK1, MAX, MRPL53, MTA1, MYC, MZT2B,
NABP2, NCOR2, NDUFAF3, NDUFS2, NFATC2, NONO, NUP93, OPA1, P3H1, PDLIM7, PHLDB2, PRPF6, PSMD2, QPCTL, RARS1, RBMS2, RBPJ, RCN1, RFC4, RIF1, RNF130, RPL13, RPS27L, RUNX1, SDF2L1,
SERPINH1, SH3BP4, SMC4, SMTN, SRP9, SSBP1, SSR1, SUMO2, TCF12, TF, TFAM, TKT, TP53, TRIM21, TSN, TUBA4A, TXN, UBA52, YBX1

Link: http://www.ncbi.nlm.nih.gov/gene/27086
